microRNA set: positive regulation of Wnt signaling pathway, planar cell polarity pathway (GO:2000096)
Species: Homo sapiens
Database: miEAA, GO Annotations indirect mature

microRNAs (115):
- hsa-miR-511-3p
- hsa-miR-6836-3p
- hsa-miR-7515
- hsa-miR-152-3p
- hsa-miR-6757-5p
- hsa-miR-3924
- hsa-miR-3177-5p
- hsa-miR-548o-3p
- hsa-miR-3157-3p
- hsa-miR-604
- hsa-miR-5581-3p
- hsa-miR-6133
- hsa-miR-6799-3p
- hsa-miR-124-3p
- hsa-miR-6751-3p
- hsa-miR-3173-5p
- hsa-miR-147a
- hsa-miR-29a-5p
- hsa-miR-150-5p
- hsa-miR-6749-3p
- hsa-miR-4726-3p
- hsa-miR-7976
- hsa-miR-216b-5p
- hsa-miR-1-3p
- hsa-miR-6840-3p
- hsa-miR-3911
- hsa-miR-1470
- hsa-miR-129-5p
- hsa-miR-6867-5p
- hsa-miR-31-5p
- hsa-miR-1249-5p
- hsa-miR-6130
- hsa-miR-373-3p
- hsa-miR-29a-3p
- hsa-miR-93-3p
- hsa-miR-376a-5p
- hsa-miR-1277-5p
- hsa-miR-574-5p
- hsa-miR-9-5p
- hsa-miR-644a
- hsa-miR-6764-5p
- hsa-miR-223-5p
- hsa-miR-1915-3p
- hsa-miR-6778-3p
- hsa-miR-410-3p
- hsa-miR-4704-3p
- hsa-miR-3135b
- hsa-miR-6873-5p
- hsa-miR-6794-3p
- hsa-miR-6890-3p
- hsa-miR-6864-5p
- hsa-miR-4430
- hsa-miR-7151-3p
- hsa-miR-6504-3p
- hsa-miR-106b-5p
- hsa-miR-4764-5p
- hsa-miR-93-5p
- hsa-miR-532-5p
- hsa-miR-5001-3p
- hsa-miR-6127
- hsa-miR-4693-3p
- hsa-miR-6872-3p
- hsa-miR-1199-5p
- hsa-miR-190a-3p
- hsa-miR-583
- hsa-miR-26b-5p
- hsa-miR-4677-3p
- hsa-miR-3664-5p
- hsa-miR-4272
- hsa-miR-24-3p
- hsa-miR-6728-3p
- hsa-miR-3652
- hsa-miR-371a-3p
- hsa-miR-498-5p
- hsa-miR-5193
- hsa-miR-6129
- hsa-miR-6807-5p
- hsa-miR-6847-5p
- hsa-miR-874-3p
- hsa-miR-9500
- hsa-miR-5692c
- hsa-miR-6829-3p
- hsa-miR-1304-3p
- hsa-miR-744-5p
- hsa-miR-4779
- hsa-miR-4639-3p
- hsa-miR-5011-5p
- hsa-miR-520g-3p
- hsa-miR-1323
- hsa-miR-6797-5p
- hsa-miR-5186
- hsa-miR-520h
- hsa-miR-186-3p
- hsa-miR-372-3p
- hsa-miR-5702
- hsa-miR-647
- hsa-miR-6854-5p
- hsa-miR-8061
- hsa-miR-4760-5p
- hsa-miR-6077
- hsa-miR-190b-5p
- hsa-miR-5692b
- hsa-miR-146b-3p
- hsa-miR-4510
- hsa-miR-493-3p
- hsa-miR-4438
- hsa-miR-144-3p
- hsa-miR-195-5p
- hsa-let-7c-3p
- hsa-miR-190a-5p
- hsa-miR-335-5p
- hsa-miR-6791-3p
- hsa-miR-3179
- hsa-miR-548p
- hsa-miR-501-5p
